# 1-Hexanol

Organism: Homo sapiens
Source: DSigDB
Evidence: text mining of abstracts

Genes named with it (1):
- AKR1B1 (aldo-keto reductase family 1 member B): PMID 24043452, 22229834, 22581078, 21707101, 24509930
